Organism: Homo sapiens
Source: miEAA, miRBase Family precursor

microRNAs (6):
hsa-mir-181a-2, hsa-mir-181c, hsa-mir-181b-2, hsa-mir-181d, hsa-mir-181b-1, hsa-mir-181a-1

microRNA set: mir-181
